# ABC-type peptide transporter activity

Organism: Homo sapiens
Source: Gene Ontology annotations
Aspect: molecular function
Evidence codes: IBA biological aspect of ancestor; IDA direct assay; IEA electronic annotation

Catalysis of the reaction: ATP + H2O + peptide(in) = ADP + phosphate + peptide(out). Peptides exported include alpha-hemolysin, cyclolysin, colicin V and siderophores from Gram-negative bacteria, and bacteriocin, subtilin, competence factor and pediocin from Gram-positive bacteria.

Genes annotated directly (3):
- ABCB9 (ATP binding cassette subfamily B member 9): enables, IDA PMID:17977821; IDA PMID:18434309; IDA PMID:22641697; IEA; 1 more
- TAP1 (transporter 1, ATP binding cassette subfamily B member): enables, IEA
- TAP2 (transporter 2, ATP binding cassette subfamily B member): enables, IEA; IBA

Identifier: GO:0015440
Synonyms: peptide ABC transporter
Parent terms: is a ABC-type transporter activity; is a peptide transmembrane transporter activity
Child terms with annotated genes: ABC-type peptide antigen transporter activity (2)
